Gene list: PMC6522544-41467 2019 9937 MOESM6 ESM.xlsx-HALLMARK MYC TARGETS V1-Unnamed 0 MYC
Species: Homo sapiens
Database: Enrichr library Rummagene transcription factors
Study: PMC6522544
Set type: gene sets mined from supplementary tables of open-access papers
Resource: https://rummagene.com/

Genes (21):
BUB3 CANX CDK2 DUT EXOSC7 FAM120A KARS1 NAA11 NOP56 PGK1 PHB2 PRDX4 RACK1 RPS10 SF3B3 SMARCC1 STARD7 TRA2B TXNL4A U2AF1 VDAC1
